acetyl-CoA metabolic process
Dictyostelium discoideum, Gene Ontology annotations

The chemical reactions and pathways involving acetyl-CoA, a derivative of coenzyme A in which the sulfhydryl group is acetylated; it is a metabolite derived from several pathways (e.g. glycolysis, fatty acid oxidation, amino-acid catabolism) and is further metabolized by the tricarboxylic acid cycle. It is a key intermediate in lipid and terpenoid biosynthesis.

Identifier: GO:0006084
Synonyms: acetyl coenzyme A metabolic process; acetyl coenzyme A metabolism; acetyl-CoA metabolism
Parent terms: is a acyl-CoA metabolic process
Child terms with annotated genes: acetyl-CoA biosynthetic process (8); isopentenyl diphosphate biosynthetic process, mevalonate pathway (3)
Aspect: biological process
Evidence codes: IBA biological aspect of ancestor; IEA electronic annotation

Genes annotated directly (2):
- hgsA (hydroxymethylglutaryl-CoA synthase): involved in, IEA; IBA
- DDB_G0274871 (hypothetical protein): involved in, IEA; IBA

Further genes annotated to more specific terms (11):
- DDB_G0292666 (hypothetical protein)
- pdhX (E3-binding protein)
- acly (ATP citrate lyase)
- pdhA (pyruvate dehydrogenase E1 alpha subunit)
- pdhB (pyruvate dehydrogenase E1 beta subunit)
- aslA-1 (hypothetical protein)
- acsA (acetyl-CoA ligase)
- pdhC (dihydrolipoamide acetyltransferase)
- DDB_G0290089 (hypothetical protein)
- mvk (mevalonate kinase)
- mvd (diphosphomevalonate decarboxylase)
